# response to iron(II) ion

Organism: Bos taurus
Source: Gene Ontology annotations
Aspect: biological process
Evidence codes: IEA electronic annotation; ISS sequence or structural similarity

Any process that results in a change in state or activity of a cell or an organism (in terms of movement, secretion, enzyme production, gene expression, etc.) as a result of an iron(II) ion stimulus.

Genes annotated directly (2):
- ACO1 (aconitase 1): involved in, IEA; ISS
- SNCA (synuclein alpha): involved in, IEA

Identifier: GO:0010040
Synonyms: response to iron(II)
Parent terms: is a response to iron ion
